Organism: Homo sapiens
Source: Orphanet rare diseases and associated genes

Associated genes (1):
- HPD (4-hydroxyphenylpyruvate dioxygenase): candidate gene tested, (not yet assessed) PMID:11073718 PMID:17560158

Disease: Hawkinsinuria
A rare inborn error of tyrosine metabolism characterized by failure to thrive, persistent metabolic acidosis, fine and sparse hair, and excretion of the unusual cyclic amino acid metabolite, hawkinsin ((2-l-cystein-S-yl, 4-dihydroxycyclohex-5-en-1-yl)acetic acid), in the urine.
Identifier: ORPHA:2118
Parent terms: is a Disorder of tyrosine metabolism
